Diastasis Recti
Homo sapiens, Harmonizome dataset DisGeNET Gene-Disease Associations

A separation of the rectus abdominis muscle into right and left halves (which are normally joined at the midline at the linea alba). (Human Phenotype Ontology, HP_0001540)

Link: https://www.disgenet.org/browser/0/1/0/C0221766
Set type: disease
Association: gene-disease associations curated from genetic association studies
Measurement: genetic association by data aggregation from genome-wide association and other genetic association studies

Genes (19):
ELMO2, GPC4, PPP2R3C, KCNQ1, GPC3, EZH2, SHPK, COLEC10, PORCN, H3-3A, CHST14, B3GLCT, GNPTAB, COLEC11, CDKN1C, SPECC1L, MASP1, MTOR, IGF2
